# rates

Organism: Homo sapiens
Source: Harmonizome dataset GeneRIF Biological Term Annotations
Set type: biological term
Association: gene-biological term associations from literature-supported statements describing functions of genes
Measurement: association by literature curation

Genes (511):
ABCB1, ABCB11, ABCC2, ABCC8, ACE, ACR, ACVR2A, ADAM10, ADCY1, ADH1B, ADRA1A, ADRA1B, ADRA1D, ADRB1, AHCY, AIFM1, AKR1C2, AKR1C3, AKT1, AKT3, ALDH1A1, ALDH2, ALK, AMBP, AMH,
ANG, ANGPT2, ANK1, ANXA1, ANXA2, ANXA6, APC, APOA1, APOB, APOBEC3G, APOC1, APOE, APOL1, APP, AQP1, ARHGAP45, ARMS2, ATG16L1, ATP2A1, ATP4B, AURKA, AURKB, AURKC, AZIN1, B2M,
BAX, BCL2, BCL2L1, BCL3, BCL6, BDNF, BECN1, BIRC5, BLM, BMP2, BMP4, BMP7, BRAF, BRCA1, BRCA2, BUB1B, CA2, CA3, CACNA1A, CALCA, CALCRL, CAMP, CASP1, CASP3, CASP8,
CAV1, CCKBR, CCL2, CCL7, CCNB2, CCND1, CCR7, CD14, CD34, CD40LG, CDA, CDC25A, CDH1, CDKN2A, CDX2, CEACAM5, CETP, CFH, CFLAR, CFTR, CHD7, CHD8, CHEK1, CHEK2, CHKA,
CHM, CHRNA6, CHRNB2, CISD1, CKM, CLDN1, CLDN4, CLDN5, CLDN7, COL1A1, COL1A2, COL3A1, COL4A5, COL7A1, COMT, CPT1A, CRHR1, CRP, CRYAA, CSF3, CST3, CSTA, CSTB, CTNNB1, CTSC,
CTSL, CTTN, CUL1, CXCL13, CXCL8, CXCR4, CYP19A1, CYP1A1, CYP1A2, CYP2B6, CYP2C19, CYP2C9, CYP2D6, CYP3A4, CYP7A1, DEFB103B, DHX33, DICER1, DMAP1, DMD, DOCK8, DRD4, DYNC1LI1, DYNC1LI2, EDN1,
EDNRB, EGFR, EIF3A, EIF4E, EP300, EPHX1, ERBB2, ERBB3, ERCC1, ERCC2, ERG, ESR1, ESR2, EXT1, F10, F11, F2, F2RL2, F3, F5, F7, F8, F9, FABP3, FADD,
FAS, FASLG, FBLN5, FCGR3A, FGF1, FGF2, FGF23, FGG, FHIT, FLT1, FLT3, FMR1, FSCN1, FUBP1, FUT1, FUT3, FUT8, FXN, GABRB2, GALNT3, GALT, GAPDHS, GAST, GATA3, GATA5,
GDF15, GJA1, GJB1, GJB2, GLRA1, GLS, GLS2, GNAS, GNB3, GP1BA, GPT, GRN, GSTM1, GSTO2, GSTP1, GSTT1, GUCY2C, H2AB2, HAVCR1, HBA1, HBB, HCP5, HDAC1, HDAC2, HDAC3,
HDGF, HIF1A, HLA-A, HLA-B, HLA-C, HLA-DRB1, HLA-DRB3, HLA-DRB4, HLA-DRB5, HLA-G, HMOX1, HOXA1, HPRT1, HRH3, HRH4, HSD17B1, HSD17B2, HSP90AA1, HSPA4, HSPA9, HSPD1, HTR1A, ID4, IDH1, IDH2,
IFNG, IFNL3, IGF1, IGF2, IL10, IL12A, IL12B, IL1R1, IL21, IL22, IL6, IL6R, ILF3, INHA, INHBA, INHBB, ITGA2, ITGAM, ITGB1, ITPR1, JAK2, KAT2B, KAT8, KCNC3, KCNE1,
KCNE2, KCNH2, KCNJ2, KEAP1, KIR3DS1, KIT, KLK10, KLK11, KPNA2, KRAS, KRT1, KRT19, KRT20, LDLR, LEP, LEPQTL1, LGALS7, LIF, LILRB1, LTBP4, LTF, LYNX1, MACROD1, MAGEA1, MAGEA3,
MAOA, MAOB, MAP1LC3B, MAP2K6, MAP3K5, MAPK15, MAPK8, MAPT, MC1R, MC4R, MCTS1, MEFV, MET, MGMT, MICA, MIR100, MIR133A1, MIR155, MIR20A, MIR210, MKI67, MLH1, MMP1, MMP2, MMP7,
MMP9, MMRN1, MND1, MPG, MPO, MS4A1, MSH2, MSH6, MST1R, MTHFR, MTOR, MTR, MUC16, MUC2, MUC5AC, MUC6, MVP, MYC, MYCN, NAIP, NASP, NAT2, NES, NF2, NFKB1,
NGFR, NKX2-1, NLGN1, NMNAT1, NMNAT2, NMNAT3, NOS2, NOTCH1, NPC2, NPM1, NR1I2, NR3C1, NRAS, NTRK3, OPRM1, PAH, PAK1, PAPPA, PARP1, PAX1, PAX8, PCNA, PEBP1, PGR, PICK1,
PIM1, PLA2G2A, PLK1, POLD1, POLH, POLI, POLN, POLQ, POLR1H, PON1, PON2, PON3, POR, PPARA, PRDX2, PRIMPOL, PRKCD, PRM2, PROX1, PRSS1, PTEN, PTGS2, PTH, PTK2, PTPN11,
PTPN21, PTPN5, PTPRS, PXN, RAB11A, RAB11B, RAC1, RAF1, RAMP1, RECQL5, RETN, RNF20, ROCK1, RRAS, RRM1, RUNX3, RYR2, SCGB2A2, SCGN, SCN5A, SEC61B, SELL, SEMA7A, SENP6, SENP7,
SERPINB5, SERPINC1, SERPINE1, SKP2, SLC22A1, SLC2A1, SLC4A1, SLC6A3, SLC6A4, SLC7A5, SLC8A1, SLX4IP, SMN1, SNCA, SOD1, SOD2, SOD3, SOX10, SOX2, SPATA22, SPINT1, SPP1, SPRY2, STAT3, STK3,
SULT2A1, SUOX, SUZ12, TAPBP, TBC1D4, TERT, TF, TFR2, TGFA, TGFB1, TGFBR2, THBS1, TIMP1, TIMP2, TJP1, TLR3, TLR4, TMBIM6, TNF, TNFRSF11B, TNFRSF6B, TNFSF10, TNFSF11, TNNC1, TNNI3,
TNNT2, TOP2A, TP53, TP73, TPH1, TRA, TRB, TRPM7, TTLL5, TUBB3, TWIST1, UBC, UGT1A, UGT1A1, UGT1A10, UGT1A4, UGT2B10, UGT2B17, USP16, VASP, VDR, VEGFA, VKORC1, VSNL1, VWF,
WBP2NL, WNK1, WT1, XBP1, XRCC1, XRCC5, XRCC6, YBX1, YWHAZ, ZEB1, ZEB2
